GO term: 3-galactosyl-N-acetylglucosaminide 4-alpha-L-fucosyltransferase activity
Species: Caenorhabditis elegans
Database: Gene Ontology annotations
Description: Catalysis of the reaction: GDP-L-fucose + beta-D-galactosyl-(1,3)-N-acetyl-D-glucosaminyl-R = GDP + beta-D-galactosyl-(1,3)-[alpha-L-fucosyl-(1,4)]-N-acetyl-D-glucosaminyl-R.
Identifier: GO:0017060
Parent terms: is a fucosyltransferase activity
Aspect: molecular function
Evidence codes: IEA electronic annotation; IMP mutant phenotype

Genes annotated directly (3):
- fut-1 (Alpha-(1,3)-fucosyltransferase fut-1): enables, IMP PMID:17369288
- fut-3 (Alpha-(1,3)-fucosyltransferase fut-3): enables, IMP PMID:17369288; IEA
- fut-5 (Alpha-(1,3)-fucosyltransferase fut-5): enables, IMP PMID:17369288; IEA
